Disease: succinic semialdehyde dehydrogenase deficiency
Species: Mus musculus
Database: Alliance of Genome Resources disease annotations
Description: A gamma-amino butyric acid metabolism disorder that is characterized by a deficiency of succinic semialdehyde dehydrogenase resulting in elevated levels of gamma-hydroxybutyric acid.
Identifier: DOID:0060175
Synonyms: 4-hydroxybutyric aciduria; 4-hydroxybutyricaciduria; GABA metabolic defect; gamma-hydroxybutyric acidemia; gamma-hydroxybutyric aciduria; SSADH
Parent terms: is a gamma-amino butyric acid metabolism disorder; is a Developmental Disabilities; is a amino acid metabolic disorder
Evidence codes: IEA electronic annotation

Associated genes (1):
- Aldh5a1 (aldhehyde dehydrogenase family 5, subfamily A1): implicated via orthology, IEA based on ALDH5A1 (Hsa)
